Ovarian Failure
Homo sapiens, Harmonizome dataset DisGeNET Gene-Disease Associations

Link: https://www.disgenet.org/browser/0/1/0/C0747102
Set type: disease
Association: gene-disease associations curated from genetic association studies
Measurement: genetic association by data aggregation from genome-wide association and other genetic association studies

Genes (37):
AARS2, AGT, AHR, AIRE, AMH, ATG7, ATG9A, BMP15, BRD2, CLPP, CPEB1, CTNNB1, DAZL, ESR2, FMR1, FOXL2, FOXO3, FSHR, GABPA, GALT, GDF9, GNRH1, IGF1, INHA, LMNA,
MAPK8, MCM8, MCM9, NFE2L2, NR5A1, PRDX2, SETX, SMAD1, SSB, SYCE1, TGFBR3, TNF
